GO term: apoptotic process
Species: Drosophila melanogaster
Database: Gene Ontology annotations
Description: A programmed cell death process which begins when a cell receives an internal (e.g. DNA damage) or external signal (e.g. an extracellular death ligand), and proceeds through a series of biochemical events (signaling pathway phase) which trigger an execution phase. The execution phase is the last step of an apoptotic process, and is typically characterized by rounding-up of the cell, retraction of pseudopodes, reduction of cellular volume (pyknosis), chromatin condensation, nuclear fragmentation (karyorrhexis), plasma membrane blebbing and fragmentation of the cell into apoptotic bodies. When the execution phase is completed, the cell has died.
Identifier: GO:0006915
Synonyms: apoptotic cell death; apoptotic programmed cell death; programmed cell death by apoptosis
Parent terms: is a programmed cell death
Child terms with annotated genes: apoptotic mitochondrial changes (7); glial cell apoptotic process (1); neuron apoptotic process (3); apoptotic signaling pathway (24); execution phase of apoptosis (26); apoptotic process involved in development (14)
Aspect: biological process
Evidence codes: IBA biological aspect of ancestor; IDA direct assay; IEA electronic annotation; IEP expression pattern; IGI genetic interaction; IMP mutant phenotype; IPI physical interaction; ISS sequence or structural similarity; NAS non-traceable author statement; TAS traceable author statement

Genes annotated directly (44):
- mod(mdg4) (modifier of mdg4): involved in, IMP PMID:9111355
- Tak1 (TGF-beta activated kinase 1): involved in, IGI with hid PMID:10757786; IGI with rpr PMID:10757786; IGI with grim PMID:10757786
- Drep2 (DNA fragmentation factor-related protein 2): involved in, IEA; IBA
- rpr (reaper): involved in, IDA PMID:11818065; IMP PMID:11880355; IMP PMID:16887178; IMP PMID:17998202; 5 more
- chrb (charybde): involved in, IMP PMID:16423342; IBA; IEA
- Tao (Tao): involved in, IMP PMID:17449640
- CG13516 (uncharacterized protein): involved in, ISS
- Dredd (Death related ced-3/Nedd2-like caspase): involved in, TAS PMID:11139276; IMP PMID:9740659; IBA
- Hsp60D (Heat shock protein 60D): involved in, IGI with hid PMID:18506601; IGI with rpr PMID:18506601; IGI with grim PMID:18506601; IGI with Dronc PMID:18506601
- tub (tube): involved in, NAS PMID:10589682
- p53 (p53): involved in, TAS PMID:10910336; IMP PMID:12672954; IMP PMID:16079158; IEA
- mbl (muscleblind): involved in, IDA PMID:18286170
- scyl (scylla): involved in, IMP PMID:16423342; IBA; IEA
- wgn (wengen): involved in, IDA PMID:12176339
- hid (head involution defective): involved in, IMP PMID:16280349; IMP PMID:20563308; IMP PMID:20837774
- CG12384 (uncharacterized protein): involved in, ISS
- hppy (happyhour): involved in, IDA PMID:21364671
- Dcp-1 (Death caspase-1): involved in, IGI with egr PMID:31409797; IDA PMID:8999799; IBA
- EndoG (Endonuclease G): involved in, IMP PMID:25139236
- lok (loki): involved in, IMP PMID:16785441
- abd-A (abdominal A): involved in, IMP PMID:12546817; IMP PMID:16049114
- Fadd (Fas-associated death domain): involved in, IMP PMID:10934188
- crq (croquemort): involved in, IMP PMID:10373118
- mats (mob as tumor suppressor): involved in, IMP PMID:15766530
- IFT57 (Intraflagellar transport 57): involved in, ISS
- Orct (Organic cation transporter): involved in, TAS PMID:9409773
- Decay (Death executioner caspase related to Apopain/Yama): involved in, IMP PMID:10521468; IBA
- Diap1 (Death-associated inhibitor of apoptosis 1): involved in, IPI with hid PMID:10675328; IPI with rpr PMID:10675328
- Dark (Death-associated APAF1-related killer): involved in, IDA PMID:10619022; IGI with hid PMID:16645639; IEA
- Debcl (Death executioner Bcl-2): involved in, IGI with Diap1 PMID:10684252; IGI with Dark PMID:10684252; IMP PMID:10801447; ISS PMID:10639136
- Drice (Death related ICE-like caspase): involved in, IGI with egr PMID:31409797; IBA
- pnut (peanut): involved in, IGI with hid PMID:15029247; IGI with rpr PMID:15029247; IGI with grim PMID:15029247
- Psn (Presenilin): involved in, IMP PMID:10491396
- Drep3 (DNA fragmentation factor-related protein 3): involved in, IEA; IBA
- pll (pelle): involved in, NAS PMID:10589682
- skl (sickle): involved in, NAS; IGI with grim PMID:11818063; IMP PMID:11818063; IGI with rpr PMID:11818064; 3 more
- grim (grim): involved in, IDA PMID:11818065; IMP PMID:12093734; IMP PMID:23940367; IEP PMID:8698237; 1 more
- egr (eiger): acts upstream of positive effect, IDA PMID:12176339; IMP PMID:25754009; IMP PMID:25874673
- Drep1 (DNA fragmentation factor-related protein 1): involved in, IEA; IBA
- Damm (Death associated molecule related to Mch2 caspase): involved in, IDA PMID:11337486; IBA
- Dronc (Death regulator Nedd2-like caspase): involved in, IEP PMID:10200258; IMP PMID:10200258; IGI with Diap1 PMID:10675329; IMP PMID:10675329; 8 more
- qkr58E-3 (quaking related 58E-3): involved in, IGI with rpr PMID:12563030; IMP PMID:12563030; IPI with Dredd PMID:12563030
- cathD (cathepsin D): involved in, IMP PMID:15837574; IBA
- snama (something that sticks like glue): involved in, IMP PMID:15733535

Genes annotated directly: involved in, IBA (16):
- CG31926 (uncharacterized protein)
- CG5863 (uncharacterized protein)
- Bace (beta-site APP-cleaving enzyme)
- CG5860 (uncharacterized protein)
- Strica (Ser/Thr-rich caspase)
- AIF (Apoptosis inducing factor)
- CG31928 (uncharacterized protein)
- CG10104 (uncharacterized protein)
- Pgcl (Pepsinogen C-like)
- CG31661 (uncharacterized protein)
- CG33128 (uncharacterized protein)
- CG17134 (uncharacterized protein)
- CG17283 (uncharacterized protein)
- CG6508 (uncharacterized protein)
- trus (toys are us)
- CG17230 (uncharacterized protein)

Genes annotated directly: involved in, IEA (9):
- Bruce (BIR repeat containing ubiquitin-conjugating enzyme)
- CG32202 (uncharacterized protein)
- Cul3 (Cullin 3)
- Cyt-c-d (Cytochrome c distal)
- Drep4 (DNA fragmentation factor-related protein 4)
- mRpS29 (mitochondrial ribosomal protein S29)
- ntc (nutcracker)
- sav (salvador)
- ScsbetaA (Succinyl-coenzyme A synthetase beta subunit, ADP-forming)

Complexes and other annotated entities (1):
- Apoptosome: involved in, IEA

Further genes annotated to more specific terms (43):
ASPP Atg1 bisc BNIP3 Cdk5 Cdk5alpha CG10700 CG12917 CG14062 CG14118 CG14120 CG18635 CG32579 CG33346 CG3819 CG4199 CG6839 Coa8 Dcr-1 Dcr-2 DNaseII Dp hpo Hsp60A Hsp60B
Hsp60C lola Mekk1 Miro nbs ninaA Prx4 Rbf Sid spin Tengl1 Tengl2 Tengl3 Tengl4 wrapper wts XNP yip2
